# basal cortex

Organism: Dictyostelium discoideum
Source: Gene Ontology annotations
Aspect: cellular component
Evidence codes: IDA direct assay

The region that lies just beneath the plasma membrane on the basal edge of a cell.

Genes annotated directly (4):
- aarA (hypothetical protein): is active in, IDA (existence starts and ends during sorocarp stalk development; existence starts and ends during epithelial cell morphogenesis) PMID:22902739
- ctxA (actin binding protein): is active in, IDA (existence starts and ends during sorocarp stalk development; existence starts and ends during epithelium-like organization) PMID:22902739
- rgaA (IQGAP-related protein): is active in, IDA (existence starts and ends during sorocarp stalk development; existence starts and ends during epithelial cell morphogenesis) PMID:22902739
- vinA (vinculin A): is active in, IDA (existence starts and ends during sorocarp stalk development; existence starts and ends during epithelial cell morphogenesis) PMID:22902739

Identifier: GO:0045180
Parent terms: is a cell cortex region; part of basal part of cell
